# conjunctival disease

Organism: Xenopus laevis
Source: Alliance of Genome Resources disease annotations
Evidence codes: IEA electronic annotation

An eye disease affecting the conjunctiva, which is the mucous membrane surrounding the eye and interior of the eyelids.

Associated genes (5):
- clu.L (clusterin L homeolog): marker via orthology, IEA based on CLU (Hsa)
- tnfaip6.S (TNF alpha induced protein 6 S homeolog): marker via orthology, IEA based on TNFAIP6 (Hsa)
- tnfaip6.L (TNF alpha induced protein 6 L homeolog): marker via orthology, IEA based on TNFAIP6 (Hsa)
- il6.S (interleukin 6 S homeolog): marker via orthology, IEA based on IL6 (Hsa)
- il6.L (interleukin 6 L homeolog): marker via orthology, IEA based on IL6 (Hsa)

Further genes annotated to more specific terms (39):
pitx2.L muc5ac.L cfb.S muc4.L il10.S pdgfrb.S tnc.S mmp9.S tlr9.L gstp1.L maml1.S mmp3.L muc4.S pitx2.S col1a1.L il4r.S c3.S tnf.S crp.L cfb.L tlr2.S c3.L muc2.L tlr2.L muc5ac.S
crp.2.L tnc.L fas.S il4r.L tnf.L mmp9.2.L crp.2.S cxcl8a.L maml1.L il10.L crp.4.L col1a1.S mmp9.2.S cxcl8a.S

Identifier: DOID:4251
Synonyms: conjunctival diseases
Parent terms: is a eye disease
Child terms with annotated genes: ocular pterygium-digital keloid dysplasia syndrome (1); ring dermoid of cornea (2); cicatricial pemphigoid (3); pharyngoconjunctival fever (4); conjunctivochalasis (5); conjunctivitis (29)
